# LOC135440 (human)

Organism: Homo sapiens
Source: Enrichr library TRANSFAC and JASPAR PWMs
Set type: genes with a predicted binding motif of a transcription factor near the promoter
Resource: http://jaspar.genereg.net/html/DOWNLOAD/

Genes (247):
ABLIM1, ACIN1, ADAMTS5, ADGRE5, ADGRG5, ADK, ANKRD30B, ARHGEF6, ARHGEF7, ASB12, ASRGL1, ATP8B4, BAZ2A, BCAS3, BICD2, C6orf47, CBX2, CCDC66, CD226, CD244, CD46, CD58, CDC23, CDY1, CDY1B,
CDY2A, CDY2B, CFAP92, CHODL, CHRNB2, CKMT2, CORO2B, COX17, COX6A2, CPE, CPNE7, CPS1, CPT1B, CRIPT, CSMD3, CSTA, CUL5, CYP17A1, CYP1B1, DCLK1, DCTN1, DDN, DIAPH2, DMD, DSG4,
DTWD1, DVL3, DZIP1L, ECE1, EN2, ENTPD1, EXOSC4, EXTL1, FAM110C, FAM13A, FAM161A, FAM227B, FGF9, FMO4, FOXO1, FRRS1, FUT8, G3BP2, GLIS1, GNAI1, GOLPH3L, GPER1, GPR148, GPX3, GRIK2,
GRM5, GRM7, HDAC9, HMG20A, HSD17B4, HSPB3, HTR3E, IFNG, IL10, IL16, IL34, IMMP1L, INSM2, ITPRID2, JADE2, KCNA7, KCNJ8, KCNJ9, KCNN1, KEL, KLF6, KLF7, KLHL1, KLHL2, KLRG1,
KRT77, KRTAP5-1, LAYN, LDB3, LDHB, LECT2, LGALS4, LOC390940, LRRC8C, LTBP1, LY6E, LYPD6B, MARK1, MBNL3, MED1, MIA2, MIR1-1HG, MRM3, MROH2B, MRPL58, MYBPHL, MYL1, MYLK3, MYO1A, N4BP2L2,
NAGLU, NARF, NAXD, NBEA, NCAPH, NCKIPSD, NDUFAF7, NEDD9, NEK3, NEK6, NELL2, NET1, NFX1, NOL4, NPTN, NR4A1, NR4A3, OR52A4P, OVGP1, OXR1, PACRG, PANX1, PARP15, PDE6B, PDLIM5,
PDSS2, PELI3, PIK3R1, PIP, PITPNC1, PLA1A, PLD5, PPAT, PPFIBP2, PPIC, PPP2R3A, PRELID3A, PRICKLE1, PRIMA1, PTPN1, RALGAPA2, RALGPS1, RASSF10, RBM46, RFPL4B, RHOBTB3, RPAIN, RTL6, RTN4, RUNX1T1,
SAAL1, SENP7, SHISA3, SLC12A5, SLC12A8, SLC16A12, SLC20A2, SLC25A47, SLC26A6, SLC2A4, SLC3A2, SLC7A8, SNAP25, SP8, SPAG11B, SPAG17, SPATA3, SPC25, SPINT4, SPMIP10, STAC, STEAP3, STMN4, STXBP3, STYXL1,
TAF5, TAPT1, TARS2, TAS2R31, TAS2R43, TEKTL1, TESPA1, TLE2, TM7SF2, TMED1, TMEM109, TMEM139, TNIP1, TNNI1, TOMM70, TRAF3IP3, TRAPPC9, TRIM34, TRIM37, TSPAN1, TUBG1, UBR1, UBXN4, UNC45B, UNC5B,
UPP1, USP2, VCX2, VCX3A, VCX3B, VCY, VCY1B, VN1R10P, VPS37A, WFDC13, WRN, XAF1, XIRP1, XYLT2, YJEFN3, ZBTB39, ZIC4, ZNF106, ZNF227, ZNF658, ZNF749, ZRANB3
